Set: hsa-miR-181a-5p
Species: Homo sapiens
Database: Harmonizome dataset MiRTarBase microRNA Targets
Link: http://mirtarbase.mbc.nctu.edu.tw/php/detail.php?mirtid=MIRT006481
Set type: microRNA
Association: target gene-microRNA associations from low-throughput or high-throughput microRNA targeting studies
Measurement: association by data aggregation

Genes (237):
ACOT12 AFTPH AIRIM AKAP12 AMMECR1 ANKRD1 ANKRD13C AP1M1 ARF6 ARHGAP12 ARL6IP6 ATF7IP2 ATG10 ATM ATP6V0E1 ATP8A1 BAG2 BCL2 BCL2L11 BLTP2 BPGM BRCA1 BRMS1L BTBD3 C1QTNF9
C8A CCDC6 CCNG1 CD46 CDKN1B CDX2 CFI CHL1 CHRFAM7A COL27A1 COPS2 CST5 DCST1 DDIT4 DDX27 DDX3X DNAJC7 DRC9 DSCR8 DUSP5 DUSP6 ENAH EPHA5 EYA4 FAM222B
FAM47B FAT1 FBXO11 FBXO28 FBXO33 FBXO34 FHIP1B FKBP10 FKBP7 FOS FRA10AC1 FSIP1 FXYD6 GADD45G GANAB GATA6 GATAD2B GCNT1 GIGYF1 GNAI3 GPR137B GPR78 GPR83 GPRIN3 GSTM2
H1-0 H3-3B HACD3 HDAC6 HERC3 HEY2 HIPK2 HMGB2 HNRNPAB HOOK3 HRAS HSD17B3 HSPA13 HUWE1 IDS IFT38 INCENP JCAD KAT2B KBTBD3 KCTD2 KCTD3 KLF6 KLHL15 KLHL42
KLRC4 KRAS LAMA3 LBR LCLAT1 LFNG LGALSL LPGAT1 LRRC17 LRRN3 LYSMD3 MACROH2A1 MAP2K1 MAZ MCL1 METAP1 MGAT5 MOB1A MOB1B MOB3B MRPS14 MT-ND2 MTCL1 MTMR12 MTMR3
NFYB NKX3-2 NLK NMRK2 NOL4 NOTCH1 NOTCH2 NR6A1 NRP1 NUDT12 NUP58 OCA2 OFCC1 OR11A1 OTUD1 OTX2 PABPC1 PCDHB8 PCLAF PFKFB2 PGD PHOX2A PHPT1 PITPNB PLA2G4C
PLAG1 PLCL2 PLPBP PLXDC2 PPP1R9A PRAP1 PRDX3 PRLR PROX1 PRR4 PRRC2B PTGS2 PTPN11 PTPN22 PTPRZ1 PUM1 RALA RASSF6 RLF RNF34 ROPN1L RPL14 RPS8 RTEL1-TNFRSF6B S100A1
SCD SH3BGRL SIK2 SIRT1 SIX6 SLC35B4 SLC37A3 SLC7A11 SLCO2A1 SLITRK2 SMCHD1 SMG1 SNAI2 SPRY2 SRPK2 SRSF7 STAG2 TAAR6 TAB2 TAF15 TAF2 TBX4 TCF21 TEAD4 TGFBR3
TGIF2 TIAL1 TM9SF3 TMED4 TMEM132B TMEM14A TMEM192 TMEM45A TMEM64 TMPRSS11A TNIP1 TRIM2 TSHR TUSC1 UBA2 UCHL1 UGT3A1 USP28 WNT16 WNT2 WNT3A XIAP YOD1 ZEB2 ZFP36L2
ZNF12 ZNF148 ZNF25 ZNF35 ZNF350 ZNF426 ZNF445 ZNF558 ZNF562 ZNF594 ZNF652 ZNF763
